symporter activity (GO:0015293)
Danio rerio, FishEnrichr library GO Molecular Function 2018

Set type: genes annotated to a Gene Ontology molecular function

Genes (15):
mfsd2aa, mfsd2ab, si:cabz01090193, si:cabz01102082, slc12a1, slc12a10, slc12a2, slc12a3, slc12a4, slc12a5b, slc12a7a, slc12a7b, slc12a8, slc12a9, zgc:153039
